# BONE MARROW CELL

Organism: Homo sapiens
Source: Enrichr library TISSUES Curated 2025
Set type: genes or proteins expressed in a tissue or cell type
Resource: https://tissues.jensenlab.org/Search

Genes (285):
UGT2B10, CNTN4, C4BPA, RNASE4, IGFBP3, PVR, APOD, ADGRF5, ERAP2, PTPRJ, JAM2, CDHR5, HGFAC, C1D, SERPINA10, PGLYRP2, THBS1, F13B, TGFB1, GPLD1, ENTPD5, GKN1, CD109, HPX, CFP,
ATP13A1, ASAH1, PTGDS, FN1, SERPINC1, ITGB3, DEFB1, FGL2, CPQ, TFPI, BCAM, HYOU1, PTPRF, NTRK2, F12, APOC4, SERPINA5, PGAP1, ICAM1, DLC1, LAMB1, F13A1, COL6A3, ALCAM, SHH,
C1QA, LOC102723996, CEACAM1, CACNA2D1, AHSG, C4BPB, CPB2, ASGR2, ECM1, MFAP4, BCHE, CLEC12A, HLA-DMB, LYVE1, HSPG2, ICAM3, NDUFA2, TNXB, MAN2A1, ITGB1, APP, PAMR1, ICOSLG, ADAMDEC1, CNTN2,
CHST7, FGFR1, ADAMTSL4, B2M, ITIH4, IHH, ITGA1, MMRN1, MMRN2, C8B, CDH5, FCGBP, CPNE2, APOM, IGFALS, ENPEP, DPP4, AOC3, SERPINA1, FETUB, ADGRG6, EPOR, C3, FCN3, TIMP1,
LEPROT, CFB, TF, VNN1, CSF1R, LAMP2, MERTK, APOB, LAMP1, ADAMTS13, GUSB, ANPEP, FCN2, A1BG, LAMC1, TTR, LDLR, APOF, CPNE9, NRP1, C1RL, ITGA2B, PTN, FGA, TTF2,
ATRN, KERA, ZNF160, SELENOP, PSMA7, PON3, QSOX1, AZGP1, CP, MASP1, FLT4, GOLM1, CTSD, CD44, CWC27, LRG1, SEMA4B, A2M, IL6ST, IL33R, PLXDC2, C4A, MPO, C1S, ORM1,
L1CAM, IL1RN, JCHAIN, VASN, PROS1, HNRNPC, HEG1, PLPPR2, TNNC1, CHL1, CSPG4, ANGPTL3, PLXND1, FGG, IGFBP5, CLEC3B, ROBO4, ADGRL4, SPAM1, C5, SERPINA6, SP8, DSC3, ITIH1, ITIH2,
SERPIND1, SERPINA3, C1R, F5, KNG1, AKR1C1, SPARCL1, SERPINF1, KIT, CETP, CFI, ORM2, APOH, MARCO, GLMN, NCAM1, AFM, SLC3A2, VNN2, DBH, DSG2, OLFM1, PIGR, C8A, ITGB4,
PZP, SHBG, SELL, SERPINA7, TNN, PTPRZ1, ACAN, TCN1, CFH, PROC, LIPF, SERPING1, ACE, NRCAM, FREM2, CFHR1, FAT2, FGB, HABP2, MDGA1, ITGB2, MEGF8, MDK, LIPG, VTN,
NEO1, VWF, CDH13, APOA2, SIRPB1, PTPRM, LILRB5, LGALS3BP, CLU, APMAP, SIRPA, SUSD2, C4B, ANGPTL6, APOL1, SAA4, KLKB1, LAMA2, B3GNT2, SERPINF2, PLXNB1, SERPINA4, CD34, ITIH3, ICAM2,
CNTN1, PON1, DPEP2, MINPP1, PTPRS, CNDP1, VCAM1, CD163, NECTIN1, CXCL10, APCS, STK4, AMBP, CDH6, POSTN, SLC48A1, PTPRG, MBL2, PLTP, LCN2, FSTL1, SOD3, CNTN3, GXYLT1, OPTC,
LPAR4, F8, CTSL, TFRC, LUM, TAS2R14, AGXT, PCYOX1, LCAT, GAA
